Organism: Homo sapiens
Source: Human Phenotype Ontology gene annotations

Genes with this phenotype in their diseases (1):
- AKT1 (AKT serine/threonine kinase 1): Proteus syndrome (OMIM:176920)

Phenotype: Mandibular hyperostosis
Hyperostosis (bony overgrowth) of the mandible.
Identifier: HP:0004472
Synonyms: Hyperostosis of lower jaw; Hyperostosis of mandibular bone; Increased ossification of mandibular bone
Parent terms: is a Facial hyperostosis
